Organism: Rattus norvegicus
Source: miEAA, miRBase Seed family mature

microRNAs (6):
rno-miR-497-5p rno-miR-16-5p rno-miR-15b-5p rno-miR-195-5p rno-miR-15a-5p rno-miR-322-5p

microRNA set: AGCAGCA
